Gene set: kcnj3
Organism: Homo sapiens
Source: Harmonizome dataset GeneRIF Biological Term Annotations
Set type: biological term
Association: gene-biological term associations from literature-supported statements describing functions of genes
Measurement: association by literature curation
potassium channel, inwardly rectifying subfamily J, member 3. Potassium channels are present in most mammalian cells, where they participate in a wide range of physiologic responses. The protein encoded by this gene is an integral membrane protein and inward-rectifier type potassium channel. The encoded protein, which has a greater tendency to allow potassium to flow into a cell rather than out of a cell, is controlled by G-proteins and plays an important role in regulating heartbeat. It associates with three other G-protein-activated potassium channels to form a heteromultimeric pore-forming complex that also couples to neurotransmitter receptors in the brain and whereby channel activation can inhibit action potential firing by hyperpolarizing the plasma membrane. These multimeric G-protein-gated inwardly-rectifying potassium (GIRK) channels may play a role in the pathophysiology of epilepsy, addiction, Down's syndrome, ataxia, and Parkinson's disease. Alternative splicing results in multiple transcript variants encoding distinct proteins. [provided by RefSeq, May 2012] (NCBI Entrez Gene Database, 3760)

Genes (2):
KCNJ3, KCNJ5
